Organism: Mus musculus
Source: miEAA, GO Annotations indirect mature

microRNAs (4):
mmu-let-7b-5p mmu-miR-181a-5p mmu-miR-5098 mmu-miR-9-5p

microRNA set: positive regulation of cellular pH reduction (GO:0032849)
